glucuronate-2-sulfatase activity (GO:0015024)
Homo sapiens, miEAA, GO Annotations indirect mature

microRNAs (120):
- hsa-miR-10a-5p
- hsa-miR-10b-5p
- hsa-miR-1207-5p
- hsa-miR-127-5p
- hsa-miR-1273h-5p
- hsa-miR-1304-3p
- hsa-miR-149-3p
- hsa-miR-149-5p
- hsa-miR-1827
- hsa-miR-190a-3p
- hsa-miR-208a-5p
- hsa-miR-208b-5p
- hsa-miR-214-5p
- hsa-miR-216a-5p
- hsa-miR-24-3p
- hsa-miR-2681-5p
- hsa-miR-3064-5p
- hsa-miR-30b-3p
- hsa-miR-30c-1-3p
- hsa-miR-30c-2-3p
- hsa-miR-3122
- hsa-miR-3135a
- hsa-miR-3135b
- hsa-miR-3153
- hsa-miR-3163
- hsa-miR-34b-3p
- hsa-miR-3612
- hsa-miR-3614-5p
- hsa-miR-3652
- hsa-miR-3663-5p
- hsa-miR-3689a-3p
- hsa-miR-3689b-3p
- hsa-miR-3689c
- hsa-miR-381-5p
- hsa-miR-383-3p
- hsa-miR-3913-5p
- hsa-miR-3928-5p
- hsa-miR-3929
- hsa-miR-4284
- hsa-miR-4430
- hsa-miR-4443
- hsa-miR-4455
- hsa-miR-4478
- hsa-miR-4505
- hsa-miR-450a-1-3p
- hsa-miR-450a-5p
- hsa-miR-4527
- hsa-miR-4639-5p
- hsa-miR-4649-3p
- hsa-miR-4722-5p
- hsa-miR-4728-5p
- hsa-miR-4736
- hsa-miR-4737
- hsa-miR-4763-3p
- hsa-miR-4768-3p
- hsa-miR-4772-3p
- hsa-miR-4794
- hsa-miR-485-5p
- hsa-miR-5011-5p
- hsa-miR-504-5p
- hsa-miR-510-3p
- hsa-miR-541-3p
- hsa-miR-556-3p
- hsa-miR-5584-5p
- hsa-miR-5585-3p
- hsa-miR-5589-5p
- hsa-miR-5693
- hsa-miR-5787
- hsa-miR-6077
- hsa-miR-650
- hsa-miR-6500-3p
- hsa-miR-6503-5p
- hsa-miR-6504-5p
- hsa-miR-6513-5p
- hsa-miR-6514-3p
- hsa-miR-654-5p
- hsa-miR-656-3p
- hsa-miR-664a-5p
- hsa-miR-665
- hsa-miR-6722-5p
- hsa-miR-6733-5p
- hsa-miR-6736-3p
- hsa-miR-6739-5p
- hsa-miR-6753-3p
- hsa-miR-6772-5p
- hsa-miR-6776-5p
- hsa-miR-6779-5p
- hsa-miR-6780a-5p
- hsa-miR-6785-5p
- hsa-miR-6787-3p
- hsa-miR-6788-5p
- hsa-miR-6799-5p
- hsa-miR-6802-5p
- hsa-miR-6806-3p
- hsa-miR-6808-5p
- hsa-miR-6811-3p
- hsa-miR-6815-5p
- hsa-miR-6842-3p
- hsa-miR-6847-3p
- hsa-miR-6865-5p
- hsa-miR-6873-5p
- hsa-miR-6883-5p
- hsa-miR-6884-5p
- hsa-miR-6885-3p
- hsa-miR-6890-3p
- hsa-miR-6893-5p
- hsa-miR-7106-5p
- hsa-miR-7107-3p
- hsa-miR-7150
- hsa-miR-7160-5p
- hsa-miR-7843-3p
- hsa-miR-7847-3p
- hsa-miR-7848-3p
- hsa-miR-7977
- hsa-miR-8080
- hsa-miR-8087
- hsa-miR-887-5p
- hsa-miR-891b
- hsa-miR-940
- hsa-miR-9500
